Organism: Homo sapiens
Source: GenCC gene-disease validity submissions

Genes (1):
- KCNK4 (potassium two pore domain channel subfamily K member 4): moderate (autosomal dominant, Ambry Genetics); moderate (autosomal dominant, ClinGen) PMID:30290154 PMID:32913098; strong (autosomal dominant, Labcorp Genetics (formerly Invitae)) PMID:30290154 PMID:37750049; strong (autosomal dominant, G2P) PMID:30290154 PMID:33594261; 2 more

Disease: facial dysmorphism, hypertrichosis, epilepsy, intellectual/developmental delay, and gingival overgrowth syndrome
Identifier: MONDO:0032714
